Organism: Escherichia coli K-12
Source: Enrichr library PPI Hub Proteins
Set type: proteins that physically interact with the named protein or belong to its complex
Resource: http://amp.pharm.mssm.edu/X2K

Genes (130):
tig, clpB, gapA, rluC, dnaX, cedA, rpoA, rplI, fabA, fecA, rpoB, pyrG, rpsG, fliA, hscB, NFKB1, WNK1, hfq, polA, rpsA, ftsK, rplS, rplB, dctR, PIBF1,
TUBGCP3, yecA, rhsD, smg, rpoE, cysQ, ihfB, rplA, nusA, rpsS, cspA, rplC, priA, ydfE, ybcJ, citX, ibpA, flxA, ssb, dam, rpsL, rplL, lysU, topA, clpA,
NCOR1, focA, rpoH, lon, rlmN, rplV, infA, ylbH, HMG20A, ybbO, rpoD, htpG, rpoS, hupA, SEPP1, nusG, fbaA, rplW, ygcP, LMNB1, cspE, wcaK, ybjX, yfjF, fkpB,
uspG, yjbH, rplO, rsd, HNRNPH1, yegD, usg, speA, rplM, adk, greB, yacL, cbpA, metH, rpsM, rpsE, rpoN, spoT, rhlE, dnaJ, mreB, paoB, rplD, ybeD, hemC,
malP, bluR, sspA, lpxD, selD, ilvA, rpsD, xisE, dnaK, rpoZ, TSC1, holD, yfdV, fis, aspS, rplQ, rpsC, greA, rplP, rpsJ, GCC1, sdhA, fecI, infB, rplX,
rapA, rpsP, clpP, CSNK2B, hns

Gene set: RPOC
